Organism: Caenorhabditis elegans
Source: WormEnrichr library Phenotypes WormBase 2018
Set type: genes associated with a phenotype

Genes (14):
- acdh-11 (Acyl-CoA dehydrogenase family member 11)
- cdr-1 (CaDmium Responsive)
- cpl-1 (Cathepsin L-like)
- daf-16 (Forkhead box protein O)
- F56A4.3 (GST N-terminal domain-containing protein)
- gcn-2 (Eukaryotic translation initiation factor 2-alpha kinase gcn-2)
- gst-10 (Glutathione S-transferase P 10;glutathione transferase)
- gsto-1 (Glutathione transferase omega-1)
- lys-7 (Lysozyme-like protein 7)
- ogt-1 (UDP-N-acetylglucosamine--peptide N-acetylglucosaminyltransferase;protein O-GlcNAc transferase)
- scl-1 (SCP domain-containing protein)
- shc-1 (SHC-transforming protein homolog 1)
- tra-3 (Calpain-5)
- yap-1 (Yes-associated protein homolog 1)

Gene list: organism heat hypersensitive WBPhenotype:0001274
